Organism: Homo sapiens
Source: ChEA3 tissue library, osteoblast
Content: genes co-expressed with the factor in samples of this tissue

Co-expressed genes (299):
TGFB1I1, LASP1, ACTN1, MYL9, NPAS4, POLR3D, ACTA2, C11orf24, VASP, ZYX, WDR1, NPTN, SLC1A4, SEPTIN5, SRF, YWHAH, PVR, TAGLN, ARSJ, DSP, PLEKHG2, SLC7A1, CREB3L1, TDG, FERMT2,
MTMR2, NTN4, NREP, CHSY3, LPCAT4, TEAD3, STK32B, NOTCH3, HES1, PPP1R18, NDEL1, ZFP69B, ZNF469, C5orf24, TPM2, ARL8A, PCSK7, TBC1D25, MSRB3, RTL8B, VCL, SMURF1, PDLIM7, TES, ARHGAP1,
JAG1, INPP5A, DLGAP4, NACC2, PMM2, SEC24D, ANKRD52, TPM1, CCNYL1, TPM4, LIMS2, ARCN1, CAP1, ZBED4, NEXN, TNFAIP1, MAGED2, SDC2, PRMT2IP, HHIP, NKIRAS2, GNB1, DDAH1, ARHGEF7, MAGED1,
CKAP4, ENDOD1, GPR75, BICD2, GORASP2, MEX3B, SLC38A12, HSPA8P4, ACTR3, ACTR2, MIER2, SSH1, JADE3, PDLIM5, E2F3, TFG, BMP1, MRTFA, KCTD10, MSN, RSU1, ELOVL1, PLS3, FBLIM1, ILK,
ADAM19, CCDC9, TAF5L, MYADM, MICAL2, PLOD3, ARPC5, CDR2L, DACT1, TLN1, YIF1B, STK39, EHD2, ARPC2, MYH9, SPARC, PJA1, EIF4G1, LMOD1, FLNA, SELENOS, COX10, PIGS, GALNT2, PAK2,
FCRLB, TUBB2A, LRRC8A, PXDN, GPC1, WIZ, DAGLA, CAVIN1, SHISA2, SPOCD1, ARF4, DAPK3, ENTPD5, ATP13A2, KCTD15, SBDS, CCNK, MCU, COL5A3, WSB2, TFCP2, SLC35A2, DEGS1, SLC7A6, GNPNAT1,
SH3RF1, SMIM13, GLI2, HYOU1, MORC2, PCDH1, SELPLG, ACTN4, CALM1, AMMECR1, PYCR1, ZNF532, SEPTIN8, TMED6, CDC42EP1, BGN, NUDT17, ANKRD11, UBP1, EHD1, SACS, YRDC, COL4A1, SLAIN2, TRIM5,
ATP2A2, SRP54, PPP1R15B, DLC1, SLMAP, AGK, TSLIG3A, ARHGAP42, SLC35C1, SLC12A6, AC108463.2, PKP1, POSTN, LGMN, MED14, STX2, ARID1A, RRBP1, MAP10, DUSP8, COL5A2, TGFB1, FBXL22, PLP2, TRAF5,
PGAM1P5, R3HDM4, PPRC1, GNA11, MTCL2, C19orf73, H1-9P, SLC20A2, INHBA, KBTBD8, BCL9, ATP7B, LSM11, SNAPC2, SGPL1, MAGED4B, YARS1, CHAMP1, RIOX2, TMEM256-PLSCR3, RHOJ, NUDT11, GLIPR2, AADAT, B3GALT6,
UBE2J1, OSTF1, C17orf107, ROGDI, PPP1R14A, AKAP12, IFFO2, FHL3, MPHOSPH10, PRPS1P2, PLPPR2, FSCN1, FOXS1, CAP2, DUSP7, CBL, RC3H2, TACC2, ZNF275, SRSF9P1, PYGB, MAGED4, CNN1, PLCB3, CTNND1,
FITM2, MICAL1, SERPINH1, PCK2, DSTN, UGDH, EPPK1, CD93, AMMECR1L, RP11-79D8.2, COL4A2, FOXJ2, TRAK1, PPP1R12A, ATXN1L, XXYLT1, TMEM214, PARVA, NACAD, HEYL, WBP1LP2, ZBTB21, RPN2, SSC4D, CARM1,
KIF5B, ANOS1, NFYA, TET3, FKBP14, GNL3LP1, GRIK2, FAM222B, YWHAG, KMT5A, PPP2CB, LSM14A, SUN2, RHOC, SMAP2, FARP1, PUM3, SLC25A1P5, SHOC2, RP11-343C2.11, MFAP2, SEC14L1P1, MCAM, RPS9P1

Transcription factor: FOXC2 (forkhead box C2)
